# adenosine kinase activity

Organism: Arabidopsis thaliana
Source: Gene Ontology annotations
Aspect: molecular function
Evidence codes: IBA biological aspect of ancestor; IDA direct assay; IEA electronic annotation; IMP mutant phenotype

Catalysis of the reaction: ATP + adenosine = ADP + AMP.

Genes annotated directly (2):
- ADK1: enables, IDA PMID:11115893; IMP PMID:11891238; IDA (has input N(6)-methyladenosine; has output N(6)-methyl-AMP(2-); part of toxic metabolite repair) PMID:40840445; IDA (has input N(6),N(6)-dimethyladenosine; has output CHEBI:235457; part of toxic metabolite repair) PMID:40840445; 3 more
- ADK2 (adenosine kinase 2): enables, IDA PMID:11115893; IDA (has input N(6)-methyladenosine; has output N(6)-methyl-AMP(2-); part of toxic metabolite repair) PMID:40840445; IDA (has input N(6),N(6)-dimethyladenosine; has output CHEBI:235457; part of toxic metabolite repair) PMID:40840445; IDA (has input N(6)-(Delta(2)-isopentenyl)adenosine; has output N(6)-(dimethylallyl)adenosine 5'-phosphate(2-); part of toxic metabolite repair) PMID:40840445; 2 more

Identifier: GO:0004001
Synonyms: adenosine 5-phosphotransferase activity
Parent terms: is a nucleoside kinase activity
